Organism: Homo sapiens
Source: MSigDB 2026.2.Hs, GO biological process

Members (32):
- APP (amyloid beta precursor protein)
- OTUD7B (OTU deubiquitinase 7B)
- GSK3B (glycogen synthase kinase 3 beta)
- CTNNA1 (catenin alpha 1)
- YWHAZ (tyrosine 3-monooxygenase/tryptophan 5-monooxygenase activation protein zeta)
- MTOR (mechanistic target of rapamycin kinase)
- CLDN18 (claudin 18)
- SIRT6 (sirtuin 6)
- MFHAS1 (multifunctional ROCO family signaling regulator 1)
- YWHAE (tyrosine 3-monooxygenase/tryptophan 5-monooxygenase activation protein epsilon)
- LATS1 (large tumor suppressor kinase 1)
- SUFU (SUFU negative regulator of hedgehog signaling)
- ILRUN (inflammation and lipid regulator with UBA-like and NBR1-like domains)
- CHP1 (calcineurin like EF-hand protein 1)
- MARK3 (microtubule affinity regulating kinase 3)
- LATS2 (large tumor suppressor kinase 2)
- YWHAB (tyrosine 3-monooxygenase/tryptophan 5-monooxygenase activation protein beta)
- TRIM40 (tripartite motif containing 40)
- TMEM98 (transmembrane protein 98)
- RAB23 (RAB23, member RAS oncogene family)
- POLR1A (RNA polymerase I subunit A)
- SIN3A (SIN3 transcription regulator family member A)
- CD36 (CD36 molecule (CD36 blood group))
- LILRB4 (leukocyte immunoglobulin like receptor B4)
- NFKBIA (NFKB inhibitor alpha)
- UFM1 (ubiquitin fold modifier 1)
- MDFIC (MyoD family inhibitor domain containing)
- CABP1 (calcium binding protein 1)
- COPS9 (COP9 signalosome subunit 9)
- FERMT1 (FERM domain containing kindlin 1)
- SUMO1 (small ubiquitin like modifier 1)
- APOD (apolipoprotein D)

Gene set: GOBP_NEGATIVE_REGULATION_OF_PROTEIN_LOCALIZATION_TO_NUCLEUS
negative regulation of protein localization to nucleus
Exact source: GO:1900181
